Organism: Rattus norvegicus
Source: Alliance of Genome Resources disease annotations
Evidence codes: IDA direct assay; IEA electronic annotation; IEP expression pattern

Associated genes (24):
- Bhmt (betaine-homocysteine S-methyltransferase): implicated via orthology, IEA based on BHMT (Hsa)
- Ccl2 (C-C motif chemokine ligand 2): marker, IEP PMID:16814320
- Ccn2 (cellular communication network factor 2): marker, IEP PMID:19602618
- Cx3cl1 (C-X3-C motif chemokine ligand 1): marker, IEP PMID:23578461
- Cx3cr1 (C-X3-C motif chemokine receptor 1): marker, IEP PMID:23578461
- Dab2ip (DAB2 interacting protein): implicated via orthology, IEA based on DAB2IP (Hsa)
- Edn1 (endothelin 1): marker, IEP PMID:20559433
- F13a1 (coagulation factor XIII A1 chain): implicated via orthology, IEA based on F13A1 (Hsa)
- F2 (coagulation factor II, thrombin): implicated via orthology, IEA based on F2 (Hsa)
- F3 (coagulation factor III, tissue factor): marker, IEP PMID:27542118
- F5 (coagulation factor V): implicated via orthology, IEA based on F5 (Hsa)
- Fga (fibrinogen alpha chain): marker, IEP PMID:22014850
- Fgb (fibrinogen beta chain): marker, IEP PMID:22014850
- Fgg (fibrinogen gamma chain): marker, IEP PMID:22014850
- Fto (FTO, alpha-ketoglutarate dependent dioxygenase): implicated via orthology, IEA based on FTO (Hsa)
- Gc (vitamin D binding protein): marker, IEP PMID:17203959
- Hp (haptoglobin): marker via orthology, IEA based on HP (Hsa) | marker, IEP PMID:19943874; IEP PMID:22014850; IEP PMID:17203959
- Mmp2 (matrix metallopeptidase 2): implicated, IDA PMID:16304337
- Mmp9 (matrix metallopeptidase 9): implicated, IDA PMID:16304337
- Nos3 (nitric oxide synthase 3): marker, IEP PMID:17219957
- Nppb (natriuretic peptide B): marker via orthology, IEA based on NPPB (Hsa)
- Proc (protein C, inactivator of coagulation factors Va and VIIIa): marker via orthology, IEA based on PROC (Hsa)
- Tbxas1 (thromboxane A synthase 1): implicated, IDA PMID:12639842
- Vcam1 (vascular cell adhesion molecule 1): marker, IEP PMID:19915157

Further genes annotated to more specific terms (1):
- Smarcal1 (SNF2 related chromatin remodeling annealing helicase 1)

Disease: pulmonary embolism
An artery disease characterized by a blockage of the main artery of the lung or one of its branches by a substance that has travelled from elsewhere in the body, e.g. a blood clot.
Identifier: DOID:9477
Synonyms: pulmonary artery embolism; pulmonary embolisms; pulmonary embolus; pulmonary thromboembolism; pulmonary thromboembolisms
Parent terms: is a pulmonary artery disease; is a Embolism
Child terms with annotated genes: Schimke immuno-osseous dysplasia (1)
